Transcription factor: ZBTB34 (zinc finger and BTB domain containing 34)
Species: Homo sapiens
Database: ChEA3 tissue library, adipose
Content: genes co-expressed with the factor in samples of this tissue

Co-expressed genes (300):
ZBTB44, KLHL28, MAP3K2, SCAF11, PIKFYVE, MKLN1, DCP2, TRAF6, MON2, ELF2, TASOR, SPAG9, HIPK3, XRN1, BRAF, ATG2B, SAMD8, UBR5, ZNF292, ZNF776, FBXO38, DDX6, TRIP12, SMAD4, TOGARAM1,
PDS5A, SETX, EXOC8, CLASP2, SENP6, STAG1, BRWD1, KDM4C, RIF1, ZNF621, RB1CC1, VCPIP1, BLTP1, DENND1B, CDK13, SGK3, APPL1, BRWD3, RELCH, HECA, VPS13C, KLHL24, PCNX1, TBL1XR1, KANSL1L,
AKAP11, KIDINS220, TBC1D12, WASHC4, ARHGAP5, ZC3H12C, TMEM65, DICER1, RNF217, MED13L, RSBN1, ITCH, ANGEL2, NSD3, ELK4, MBTD1, ARFGEF1, CREBRF, JAK2, LRRK2, TEAD1, SLC26A2, DENND4C, ZNF354C, ZNF451,
NR2C2, N4BP2, SPG11, RMND5A, LYST, FMO5, ZNF800, FNDC3B, SOCS4, ZBTB41, SMC5, DNAJB14, HCFC2, ZDHHC21, ZNF107, ATAD2B, TMED8, REPS2, USP34, AHCTF1, KDM7A, ICE1, USP45, ZNF235, XIAP,
POGK, FGD4, BTAF1, MARCHF6, PKN2, SLK, ZNF708, AGTPBP1, FNDC3A, USP9X, PIAS1, BTBD8, ZNF148, KDM5A, ZC3H11A, ALPK1, ZNF655, CTD-2245F17.3, DDHD1, MIS18BP1, PTAR1, RAB3GAP2, MAPK8, CEP162, LTN1,
ZNF841, MED13, VPS13A, TMEM161B, ZNF736, AKAP10, INO80D, DMXL1, OTULIN, NPAT, AFF4, PLEKHA8, TRPM7, APPBP2, ZDBF2, PTBP3, CHD9, ZFYVE16, ESYT2, ANKIB1, DHX36, IQGAP1, ZNRF2, ZBTB10, XPO4,
ZNF207, SETD7, FOXN2, ZBTB11, TMEM106B, ATF2, JMJD1C, ZNF441, N4BP2L2, LATS1, RNASEL, STRN, ZNF417, PRDM5, AVL9, ATXN1, PPP6R3, KRIT1, PIK3C2A, BTBD7, CILK1, ATM, FCHO2, NF1, SNTB2,
CCDC186, NUFIP2, CHML, CDK19, PIK3CG, RASA2, POLK, SMG1, DIP2B, RBAK, SMAD5, BCLAF1, RELL1, FNIP1, LRP6, CRYBG3, UBR3, SLC30A4, ZNF12, ZZZ3, GCC2, FRYL, BMP2K, PELI2, ZNF136,
DPP8, FHIP2A, ZNF264, ATF7IP, GXYLT1, ZNF24, MAN1A1, TTC3, TPP2, JMY, MARCHF1, RC3H2, PCF11, SP1, PALS1, IPMK, BNIP2, USP15, UBE3A, PRKD3, C9orf72, ZKSCAN8, MAML2, USP38, VIRMA,
TMEM170A, ZNF197, DOCK4, CEP350, FBXL4, CCNT2, PHF20L1, YAF2, RBMS3, PPM1A, INPP4A, BICRAL, ATE1, AEBP2, SYNJ1, MBNL1, PFN1P2, DCAF17, ZNF623, ARL5A, RNF138, CYP2R1, SEC24B, TEP1, FEM1C,
ZBTB24, RALGAPB, FRS2, ELF1, PAK2, TGFBR3, OTUD4, G2E3, PPIP5K2, PWWP2A, MINDY2, DYRK1A, MYSM1, OSBPL8, RABGAP1L, ZNF680, RORA, HYCC2, GPR155, TTC21B, NAA16, CXorf38, DZIP3, KIF1B, ZNF507,
FAM13B, ZBTB1, WDFY3, ZNF780A, ACAP2, VPS13D, ZFC3H1, GCSAML, CBLB, SLC25A40, ITSN2, ARHGAP12, PGGT1B, CLOCK, ATP6V1C1, TRDMT1, BBX, KLF3, CNOT6L, RANBP2, PURA, BMPR2, AC013264.1, B4GALNT2, CPD
